# Apremilast

Organism: Homo sapiens
Source: DSigDB
Evidence: Therapeutic Target Database

Inhibitor (4):
- PDE4A (phosphodiesterase 4A)
- PDE4B (phosphodiesterase 4B)
- PDE4C (phosphodiesterase 4C)
- PDE4D (phosphodiesterase 4D)

Drug s (4):
- PDE4D (phosphodiesterase 4D)
- PDE4B (phosphodiesterase 4B)
- PDE4C (phosphodiesterase 4C)
- PDE4A (phosphodiesterase 4A)
